# CAPN11

Organism: Homo sapiens
Source: miEAA, miRTarBase mature

microRNAs (2):
- hsa-miR-124-3p
- hsa-miR-335-5p
